adult heart muscle cell
Drosophila melanogaster, FlyBase phenotype annotations (phenotypic class, or the anatomical structure affected)

Muscle cell of a muscle of the adult that is associated with the heart.

Identifier: FBbt:00003543
Parent terms: is a adult visceral muscle cell; part of adult heart
Child terms with annotated genes: adult heart ventral longitudinal muscle cell (1)

Genes whose perturbation gives this phenotype (5):
- wupA (wings up A): wupA<hdp-2> PMID:16432241
- lbe (ladybird early): lbe<eve.SS> PMID:19233157
- KCNQ (KCNQ potassium channel): KCNQ<186> (conditional) PMID:17360457
- CrebB (Cyclic-AMP response element binding protein B): CrebB<Δ400> PMID:39093699
- Crtc (CREB-regulated transcription coactivator): Crtc<25-3> PMID:39093699

Further genes annotated to more specific terms (1):
eas
